Cell type: Perivascular cell, Cerebral cortex
Species: Mus musculus
Database: CellMarker 2.0
Papers: Prior activation state shapes the microglia response to antihuman TREM2 in a mouse model of Alzheimer's disease. Proceedings of the National Academy of Sciences of the United States of America 2021 (PMID 33446504)
Tissue: Cerebral cortex
Condition: normal

Marker genes (2):
- Pf4 (platelet factor 4): experiment (PMID 33446504)
- Mrc1 (mannose receptor, C type 1): experiment (PMID 33446504)
